Set: PMC10350897-j biol-2022-0528-S1.pdf-187-ZBTB43 ZBTB43
Species: Homo sapiens
Database: Enrichr library Rummagene transcription factors
Study: PMC10350897
Set type: gene sets mined from supplementary tables of open-access papers
Resource: https://rummagene.com/

Genes (59):
TSLIG1, ZBTB44, ZBTB45, ZBTB46, ZBTB47, ZBTB48, ZBTB49, ZBTB5, ZBTB7A, ZC2HC1A, ZC2HC1C, ZC3H10, ZC3H12A, ZC3H12B, ZC3H14, ZC3H15, ZC3H3, ZC3H6, ZC3H8, ZC3HAV1, ZC3HAV1L, ZC3HC1, ZCCHC10, ZCCHC14, ZCCHC17,
ZCCHC2, ZCCHC24, ZCCHC3, ZCCHC7, ZCCHC8, ZCCHC9, ZCWPW1, ZCWPW2, ZDHHC1, ZDHHC11, ZDHHC11B, ZDHHC12, ZDHHC13, ZDHHC14, ZDHHC16, ZDHHC17, ZDHHC18, ZDHHC19, ZDHHC2, ZDHHC20, ZDHHC21, ZDHHC23, ZDHHC24, ZDHHC3, ZDHHC4,
ZDHHC5, ZDHHC6, ZDHHC8, ZDHHC9, ZEB1, ZEB2, ZER1, ZFAND1, ZFAND2A
